Transcription factor: ARNTL (basic helix-loop-helix ARNT like 1) (part 1 of 2)
Species: Homo sapiens
Database: TFLink, small- and large-scale evidence

Targets (4919):
AAAS AAGAB AAR2 AARS2 AARSD1 AASDH AATF ABCA10 ABCA3 ABCB10 ABCB9 ABCC3 ABCC4 ABCC8 ABCD3 ABCF1 ABCF3 ABCG1 ABHD10 ABHD12B ABHD13 ABHD14B ABHD17B ABHD18 ABHD2
ABHD5 ABI1 ABI2 ABL2 ABLIM3 ABT1 ACACA ACAD10 ACAD9 ACADM ACADSB ACAP2 ACAP3 ACAT2 ACBD3 ACBD5 ACD ACIN1 ACKR2 ACLY ACO2 ACOT13 ACOX1 ACOX3 ACP1
ACSBG2 ACTB ACTG1 ACTMAP ACTN1 ACTN2 ACTN4 ACTR10 ACTR1A ACTR2 ACTR3 ACTRT3 ACVR1 ACVR2A ACY1 ACYP2 ADAM10 ADAMTS1 ADAMTS3 ADAMTS6 ADAP1 ADAP2 ADAR ADAT2 ADCK1
ADCY6 ADGRF1 ADGRF2P ADGRF3 ADGRG1 ADGRG7 ADGRL1 ADGRL3 ADGRV1 ADHFE1 ADIPOR2 ADK ADNP2 ADORA2A ADPGK ADPRHL1 ADRA2B ADRM1 ADSL ADSS2 ADTRP AEBP2 AFDN AFF1 AFF4
AFG2B AFG3L2 AFTPH AGAP1 AGBL2 AGBL5 AGO1 AGO2 AGPAT3 AGPAT5 AGPS AGTPBP1 AHCYL1 AHI1 AHNAK AHR AHSA2P AIDA AIMP1 AIMP2 AIRIM AJUBA AK5 AK6 AKAP1
AKAP10 AKAP3 AKAP8L AKAP9 AKIP1 AKIRIN1 AKR1A1 AKR1D1 AKT1S1 AKTIP ALAS1 ALCAM ALDH1A2 ALDH3A2 ALDH3B1 ALDH4A1 ALDH6A1 ALDOC ALG10 ALG10B ALG13 ALG3 ALK ALKBH1 ALKBH2
ALKBH3 ALKBH4 ALKBH5 ALMS1 ALOXE3 ALS2 ALYREF AMACR AMDHD2 AMN1 AMOTL1 AMPD2 AMPH AMZ2 ANAPC11 ANAPC13 ANAPC16 ANAPC2 ANAPC4 ANAPC5 ANGEL1 ANGPT1 ANK2 ANK3 ANKAR
ANKH ANKLE2 ANKMY1 ANKRA2 ANKRD1 ANKRD11 ANKRD12 ANKRD13C ANKRD13C-DT ANKRD16 ANKRD17 ANKRD22 ANKRD24 ANKRD26 ANKRD27 ANKRD28 ANKRD31 ANKRD37 ANKRD50 ANKRD54 ANKS3 ANLN ANO10 ANO6 ANP32E
ANXA11 ANXA2 ANXA4 AOPEP AP1AR AP1B1 AP1S1 AP2A1 AP2A2 AP2M1 AP3B1 AP3M1 AP3M2 AP3S1 AP3S2 AP4B1 AP4M1 AP4S1 AP5M1 AP5S1 AP5Z1 APBB2 APBB3 APC APEH
APEX1 APH1B API5 APIP APLF APOBEC1 APOM APPBP2 APTX AQP3 ARAP1 ARF1 ARF4 ARF6 ARFGAP2 ARFGAP3 ARFGEF2 ARFIP1 ARG1 ARG2 ARHGAP1 ARHGAP12 ARHGAP17 ARHGAP22 ARHGAP26
ARHGAP28 ARHGAP32 ARHGAP4 ARHGAP5 ARHGDIB ARHGDIG ARHGEF1 ARHGEF10L ARHGEF16 ARHGEF18 ARHGEF19 ARHGEF37 ARHGEF38 ARID1A ARID1B ARID4A ARID4B ARL1 ARL14EP ARL16 ARL2 ARL2-SNX15 ARL3 ARL4A ARL5B
ARL6 ARL6IP5 ARL8B ARMC6 ARMH1 ARMH4 ARPC1A ARPC5 ARPC5L ARRDC3 ARRDC4 ARSA ARSK ART4 ARVCF ASAH1 ASAP1 ASB13 ASB3 ASB4 ASB6 ASB7 ASCC1 ASCC2 ASDURF
ASF1B ASH1L ASNSD1 ASPH ASPHD2 ASPSCR1 ASS1 ASTN1 ASXL2 ATAD2 ATAD3A ATAD5 ATF1 ATF3 ATF4 ATF5 ATF6 ATF6B ATF7 ATF7-NPFF ATG12 ATG14 ATG2A ATG3 ATG4B
ATG5 ATG7 ATIC ATL1 ATL2 ATM ATMIN ATOH1 ATOSB ATP11A ATP13A3 ATP13A4 ATP2B4 ATP5F1C ATP5IF1 ATP5MC1 ATP5MC2 ATP5ME ATP5MG ATP5MJ ATP5PD ATP5PF ATP5PO ATP6AP1L ATP6V0A1
ATP6V0B ATP6V0C ATP6V0D1 ATP6V1B2 ATP6V1C1 ATP6V1D ATP6V1F ATP6V1H ATP7A ATP8A1 ATP8B1 ATP9A ATP9B ATPAF2 ATPSCKMT ATRAID ATRIP ATXN1 ATXN1L ATXN2 ATXN3 ATXN7L1 AUH AUP1 AURKA
AUTS2 AVIL AVPI1 AXIN2 AXL B3GALNT2 B3GALT6 B3GAT3 B3GLCT B4GALT1 B4GALT2 B4GALT4 B4GALT7 B4GAT1 B9D1 BAALC BACH1 BAG1 BAG3 BAG4 BAG5 BAG6 BAHCC1 BANF1 BANK1
BANP BAP1 BARD1 BARX2 BAX BAZ1B BAZ2B BBC3 BBOF1 BBOX1 BBS1 BBS9 BBX BCAS2 BCAS3 BCAT1 BCCIP BCKDHA BCL2 BCL2L1 BCL2L2 BCL6 BCL7C BCL9 BCR
BDH1 BDNF BECN1 BEND6 BEND7 BET1 BFAR BHLHE40 BHLHE41 BICC1 BICD2 BICDL1 BICRA BIRC2 BIRC3 BIRC6 BKGD BLK BLM BLOC1S1 BLOC1S3 BLOC1S5 BLOC1S5-TXNDC5 BLTP2 BLVRA
BLVRB BLZF1 BMI1 BMP1 BMP2K BMS1 BNIP2 BNIP3 BNIP3L BOLA1 BOP1 BORCS7 BORCS7-ASMT BORCS8 BPGM BPI BRAP BRAT1 BRCA2 BRD10 BRD2 BRD3 BRD3OS BRD8 BRF1
BRI3 BRINP3 BRIX1 BRK1 BROX BRWD1 BRWD3 BSCL2 BSG BTBD1 BTBD2 BTBD3 BTBD7 BTF3 BTF3L4 BTG1 BTG3 BTLA BTNL8 BUB1 BUD13 BUD31 BYSL BZW2 C10orf55
C11orf68 C11orf71 C12orf43 C13orf46 C14orf119 C14orf132 C14orf39 C14orf93 C15orf40 C15orf61 C17orf75 C18orf32 C18orf54 C19orf12 C19orf38 C19orf47 C19orf48P C1D C1GALT1 C1GALT1C1 C1orf159 C1orf174 C1orf35 C1orf50 C1orf74
C1orf94 C1QTNF2 C2 C22orf23 C22orf46P C2CD2 C2CD3 C2orf42 C2orf76 C2orf81 C3orf70 C4orf36 C4orf46 C5orf22 C5orf46 C6orf120 C6orf136 C6orf52 C8G C8orf33 C8orf34 C8orf44 C9orf43 C9orf72 C9orf85
CA1 CA11 CA3 CAAP1 CAB39 CABIN1 CACNA1C CACNA1D CACNA1H CACNA2D4 CACNB3 CACUL1 CAD CALB1 CALB2 CALCOCO1 CALM1 CALM2 CALM3 CALML4 CALN1 CALU CAMK2B CAMK2D CAMK2G
CAMK4 CAMKMT CAMKV CAMLG CAMSAP1 CAMSAP2 CAMTA1 CAND1 CANT1 CANX CAPN7 CAPS2 CAPZA1 CAPZA2 CARD8 CARS2 CASC3 CASD1 CASK CASKIN2 CASP4 CASP7 CASP8 CASP9 CAST
CATSPERD CATSPERG CBFA2T2 CBFA2T3 CBLL1 CBX2 CBX3 CBX4 CBX5 CBX6 CBX7 CBX8 CC2D1B CCAR1 CCDC102B CCDC107 CCDC117 CCDC12 CCDC121 CCDC122 CCDC124 CCDC127 CCDC144NL CCDC146 CCDC148
CCDC174 CCDC175 CCDC191 CCDC192 CCDC198 CCDC24 CCDC28A CCDC28A-AS1 CCDC3 CCDC32 CCDC34 CCDC47 CCDC57 CCDC59 CCDC6 CCDC61 CCDC62 CCDC85A CCDC86 CCDC87 CCDC88A CCDC9 CCDC90B CCDC91 CCDC92
CCDC93 CCDC97 CCHCR1 CCN3 CCN5 CCNB1IP1 CCNB3 CCND2 CCND3 CCNE2 CCNG1 CCNG2 CCNI CCNK CCNT2 CCNYL1 CCS CCSAP CCSER1 CCSER2 CCT3 CCT4 CCT5 CCT6A CCT7
CCT8 CCZ1B CD163 CD164 CD1C CD1D CD22 CD300A CD300H CD34 CD40 CD55 CD68 CD72 CD80 CDC123 CDC16 CDC34 CDC37 CDC42 CDC42BPA CDC42SE1 CDC45 CDC50A CDC6
CDC7 CDCA2 CDCA3 CDCA4 CDCA5 CDCA7L CDH12 CDH18 CDH6 CDHR3 CDIP1 CDK10 CDK12 CDK14 CDK20 CDK2AP2 CDK3 CDK4 CDK5 CDK5R2 CDK5RAP1 CDK5RAP2 CDK9 CDKL1 CDKL3
CDKN2AIP CDKN2C CDKN2D CDNF CDS2 CDT1 CECR2 CELSR3 CEMP1 CENATAC CENPBD1P CENPH CENPM CENPO CENPP CENPS CENPS-CORT CENPU CEP104 CEP112 CEP120 CEP131 CEP164 CEP170 CEP19
CEP192 CEP350 CEP43 CEP57 CEP57L1 CEP63 CEP68 CEP76 CEP78 CEP85 CEP85L CEP95 CERCAM CERK CERS5 CERT1 CES2 CFAP20 CFAP251 CFAP418 CFAP46 CFAP61 CFAP69 CFDP1 CFL1
CFLAR CGGBP1 CGN CGREF1 CHAC2 CHAF1A CHAMP1 CHCHD2 CHCHD6 CHCT1 CHD1 CHD2 CHD4 CHD9 CHEK2 CHERP CHI3L2 CHKA CHLSN CHM CHMP1A CHMP1B CHMP4B CHMP4C CHMP5
CHN2 CHRAC1 CHRNA4 CHST10 CHST12 CHST4 CHSY3 CHURC1 CHURC1-FNTB CIAO1 CIB1 CIB4 CIC CIPC CISD1 CKAP4 CKS1B CKS2 CLASP1 CLCN2 CLCN6 CLCN7 CLDN4 CLDN6 CLDND1
CLEC11A CLEC12B CLEC2B CLEC4G CLHC1 CLIC1 CLIC2 CLIC6 CLIP3 CLIP4 CLK2 CLN3 CLN6 CLNS1A CLP1 CLPB CLPTM1L CLPX CLTA CLTC CLTCL1 CLUH CLUL1 CLVS1 CMC1
CMIP CMSS1 CMTM4 CMTR1 CMTR2 CNBD1 CNBD2 CNDP2 CNEP1R1 CNIH1 CNIH2 CNIH3 CNN3 CNNM2 CNOT1 CNOT11 CNOT4 CNOT7 CNOT8 CNOT9 CNPY2 CNTLN CNTN1 CNTN4 CNTN5
COA1 COA4 COA5 COA7 COA8 COASY COL12A1 COL15A1 COL17A1 COL18A1 COL4A3 COL5A1 COL6A2 COLEC11 COMMD1 COMMD10 COMMD2 COMMD4 COMMD5 COMMD7 COMMD8 COMMD9 COP1 COPS2 COPS7A
COPS7B COPS8 COPZ1 COQ10B COQ2 COQ4 COQ6 COQ7 COQ8A COQ8B CORO1B CORO1C CORO2A CORO7 CORO7-PAM16 COTL1 COX11 COX14 COX15 COX16 COX18 COX19 COX20 COX4I1 COX6A1
COX7A2 COX7A2L COXFA4 CP CPEB1 CPEB4 CPLANE1 CPLX3 CPN2 CPSF1 CPSF3 CPSF7 CPVL CR2 CRAMP1 CREB3L2 CREB3L4 CREB5 CREBBP CREBRF CREM CRIP2 CRIPAK CRIPT CRK
CRKL CRLF3 CRLS1 CRNKL1 CROCC CRTC1 CRY1 CRY2 CRYAB CRYBG2 CRYGA CS CSAD CSDE1 CSF1 CSF2RB CSK CSMD2 CSMD3 CSNK1A1 CSNK1D CSNK1E CSNK1G1 CSNK1G2 CSNK2A1
CSNK2A2 CSPG4 CSRP3 CSTF1 CSTF2 CSTF3 CSTPP1 CTBP2 CTC1 CTCF CTDP1 CTDSP1 CTDSPL2 CTF1 CTHRC1 CTIF CTNNA3 CTNNBIP1 CTNNBL1 CTNND1 CTPS1 CTRL CTSA CTSD CTTN
CTTNBP2NL CTU1 CTU2 CUEDC1 CUL3 CUL4A CUL5 CUL7 CUL9 CUTA CUX1 CWC25 CWC27 CWH43 CXCL13 CXorf38 CXorf65 CXXC4 CXXC5 CYB5A CYC1 CYCS CYFIP2 CYP2U1 CYP51A1
CYRIB CYTH1 CZIB DAAM1 DAB2 DACT2 DACT3 DAD1 DAGLB DAP DARS1 DAXX DAZAP1 DAZAP2 DBF4 DBI DBP DCAF11 DCAF12 DCAF13 DCAF17 DCAF4 DCAF6 DCAF7 DCAF8
DCBLD1 DCK DCLRE1B DCLRE1C DCP1A DCP1B DCPH1 DCTN6 DCUN1D2 DCUN1D3 DCUN1D4 DCUN1D5 DDB1 DDHD1 DDIT3 DDR1 DDX11 DDX17 DDX18 DDX19A DDX21 DDX28 DDX31 DDX42 DDX43
DDX5 DDX50 DDX51 DDX54 DDX59 DEDD DEDD2 DEFB1 DEFB118 DEFB119 DEMA1 DENND1A DENND2B DENND2C DENND4B DENND5A DENND6A DENR DEPDC1B DEPDC7 DERL3 DESI1 DET1 DFFA DFFB
DGAT2 DGCR2 DGCR8 DGKG DGKQ DGLUCY DGUOK DHDDS DHODH DHRS11 DHRS13 DHX30 DHX33 DHX35 DHX36 DHX38 DHX40 DHX8 DHX9 DIABLO DIAPH2 DIDO1 DIMT1 DIP2A DIP2B
DIS3 DIS3L DIS3L2 DISC1 DIXDC1 DKC1 DKK2 DKKL1 DLEU1 DLG2 DLG5 DLGAP4 DLGAP5 DLL1 DLX2 DMAP1 DMC1 DMTF1 DMXL1 DNAAF1 DNAAF10 DNAAF19 DNAAF2 DNAAF3 DNAAF8
DNAH14 DNAH5 DNAH8 DNAI1 DNAI4 DNAJA1 DNAJA2 DNAJA3 DNAJB1 DNAJB12 DNAJB14 DNAJB2 DNAJB4 DNAJB5 DNAJB6 DNAJB9 DNAJC10 DNAJC16 DNAJC2 DNAJC24 DNAJC25 DNAJC25-GNG10 DNAJC28 DNAJC3 DNAJC5
DNAJC7 DNAJC8 DNAL1 DNASE1 DNASE2 DNER DNMBP DNPH1 DOC2A DOCK1 DOCK2 DOCK4 DOCK9 DOK7 DOLK DOP1B DORIP1 DPF3 DPH1 DPH3 DPM3 DPP3 DPP9 DPY19L1 DPYS
DPYSL2 DRAP1 DRC10 DRC3 DRC9 DRG1 DSE DSN1 DST DSTYK DTD2 DTL DTWD1 DTWD2 DTYMK DUOXA1 DUS2 DUS3L DUSP1 DUSP11 DUSP14 DUSP16 DUSP2 DUSP23 DUSP28
DUSP6 DUSP7 DVL1 DVL2 DXO DYDC1 DYNC1I2 DYNC2I2 DYNLL1 DYNLRB1 DYNLT2 DYRK1A DYRK1B DYRK4 DZIP1 E2F3 E2F5 E2F6 E4F1 EBAG9 ECD ECE1 ECE2 ECSIT EDA2R
EDIL3 EDN2 EEF1A1 EEF1AKMT2 EEF1AKMT3 EEF1AKMT4 EEF1AKMT4-ECE2 EEF1B2 EEF1D EEF1G EEF2K EEF2KMT EEPD1 EFCAB10 EFCAB14 EFCAB5 EFCAB7 EFHB EFHC1 EFHD1 EFL1 EFNA3 EFNA5 EFTUD2 EGLN2
EGR1 EHBP1 EHD1 EHHADH EHMT1 EHMT2 EID1 EID2B EIF1 EIF1AD EIF2A EIF2AK1 EIF2AK3 EIF2B1 EIF2B3 EIF2B4 EIF2D EIF2S1 EIF2S2 EIF2S3 EIF3A EIF3B EIF3D EIF3E EIF3F
EIF3H EIF3K EIF3M EIF4A1 EIF4A3 EIF4B EIF4E EIF4E2 EIF4ENIF1 EIF4G1 EIF4G2 EIF4H EIF5A2 EIF5B EIPR1 ELAC1 ELANE ELAPOR1 ELAVL2 ELAVL3 ELFN1 ELK1 ELK4 ELMOD3 ELOB
ELOVL4 ELOVL7 ELP3 EMC1 EMC10 EMC2 EMC4 EMC6 EMC7 EMC8 EMD EME1 EMG1 EML2 EML4 EML6 EMP1 EMSY ENC1 ENKUR ENOPH1 ENOSF1 ENPP2 ENPP3 ENTPD4
ENTPD5 ENTPD6 ENTPD7 ENTR1 ENTREP3 EOGT EP300 EP400P1 EPB41 EPB41L3 EPB41L4B EPB42 EPCAM EPDR1 EPHA4 EPM2A EPM2AIP1 EPRS1 EPS15L1 EPS8 ERBB2 ERBIN ERC1 ERCC1 ERCC6
ERCC6L2 ERCC8 ERG ERG28 ERH ERI2 ERLIN1 ERLIN2 ERMARD ERO1A ERO1B ERP29 ESAM ESCO1 ESCO2 ESF1 ESR2 ESRP1 ESRRA ESYT1 ESYT2 ETF1 ETFDH ETV3 ETV4
EVA1C EWSR1 EXD2 EXD3 EXOC1 EXOC5 EXOC6B EXOC8 EXOG EXOSC1 EXOSC2 EXOSC3 EXOSC4 EXOSC5 EXOSC7 EXTL2 F13A1 F2RL2 F8 FAABTP FAAP100 FADS1 FADS2 FAF1 FAF2
FAHD1 FAM107B FAM117B FAM120AOS FAM120B FAM133B FAM135B FAM13A FAM13B FAM13C FAM149B1 FAM168A FAM171A1 FAM177A1 FAM187A FAM193B FAM20B FAM219A FAM220A FAM227B FAM228B FAM240B FAM241A FAM47E FAM76A
FAM76B FAM78B FAN1 FANCC FANCD2 FANCE FANCM FARSB FASN FASTKD3 FASTKD4 FAT3 FBF1 FBH1 FBXL13 FBXL14 FBXL17 FBXL18 FBXL19 FBXL5 FBXL9P FBXO11 FBXO15 FBXO24 FBXO30
FBXO31 FBXO32 FBXO33 FBXO34 FBXO42 FBXO46 FBXO48 FBXO5 FBXW2 FBXW5 FBXW7 FBXW8 FCGRT FCHO2 FCMR FCRL2 FCRL4 FDXR FEM1A FEM1B FEM1C FERMT2 FERRY3 FGD3 FGD4
FGF18 FGF5 FGFBP3 FGFR1OP2 FHIP1A FIBP FILIP1 FIP1L1 FITM2 FIZ1 FKBP10 FKBP15 FKBP1A FKBP2 FLACC1 FLAD1 FLCN FLOT1 FLRT3 FLVCR1 FLYWCH2 FMC1 FMN1 FN1 FNBP4
FNDC3A FNIP1 FNTB FOXA3 FOXJ2 FOXJ3 FOXK1 FOXM1 FOXN2 FOXN3 FOXP2 FOXQ1 FOXRED2 FRA10AC1 FRAT1 FRAT2 FRMD4A FRMD4B FRMD6 FRS3 FRY FRYL FSD1L FST FTL
FTO FTSJ1 FUBP1 FUBP3 FUCA1 FUNDC2 FUT8 FXR2 FXYD5 FYTTD1 FZD5 FZR1 G3BP1 G3BP2 G6PC3 GAA GABARAP GABARAPL1 GABARAPL2 GABPA GABPB1 GABPB2 GABRG1 GAK GALK2
GALNS GALNT12 GALNT18 GALNT5 GALNT9 GAN GANC GAPDH GAR1 GAREM2 GARIN2 GARIN5A GARNL3 GARS1 GATAD1 GATC GATM GBA1 GBA2 GBP5 GCA GCAT GCC2 GCDH GCLC
GCSH GDA GDF15 GDF9 GDI2 GDPD5 GDPGP1 GEMIN6 GET4 GFAP GFER GFM1 GFUS GGA2 GGCX GGNBP2 GGPS1 GGT1 GGT5 GHITM GID4 GID8 GIGYF2 GIN1 GINS3
GINS4 GIPC1 GIPC2 GIPR GK GLA GLCCI1 GLI2 GLIPR1L2 GLIS2 GLOD4 GLRX GLS GLS2 GLT8D2 GLUD1 GLUL GLYAT GLYR1 GMCL1 GMEB1 GMFB GMNC GNA12 GNA13
GNAI1 GNAI2 GNAL GNAQ GNB1L GNB5 GNL2 GNL3 GNL3L GNLY GNPAT GNPDA1 GNPNAT1 GNPTG GOLGA1 GOLGA2 GOLGA7 GOLGB1 GOLIM4 GOLPH3L GOLT1B GON4L GORAB GOSR1 GOSR2
GPAA1 GPAT3 GPATCH11 GPATCH4 GPATCH8 GPBP1 GPBP1L1 GPC2 GPD2 GPHN GPI GPN1 GPNMB GPR137 GPR146 GPR156 GPR158 GPR19 GPR55 GPR87 GPRC5C GPSM2 GPSM3 GPT2 GPX1
GRAMD1C GRAP2 GRB2 GRHL2 GRHPR GRIA4 GRID2 GRK1 GRK3 GRK4 GRK6 GRXCR1 GSAP GSDMC GSDMD GSE1 GSK3A GSKIP GSPT1 GSTA4 GSTCD GSTZ1 GTF2A1 GTF2B GTF2H1
GTF2H4 GTF3A GTF3C1 GTF3C2 GTF3C4 GTF3C5 GTPBP1 GTPBP10 GTPBP2 GTPBP6 GTSE1 GUCD1 GUCY1A2 GUCY2C GUF1 GUK1 GVQW3 GXYLT1 GYG1 GYPC GYS1 GZF1 H1-4 H2AC11 H2AC12
H2AC20 H2AC21 H2AC4 H2AC6 H2AZ1 H2AZ2 H2BC11 H2BC21 H2BC4 H2BC5 H3-3A H3C1 H4C1 HABP4 HACD2 HACL2 HADHA HADHB HAGH HAGHL HAPSTR1 HARS1 HARS2 HAS2 HASPIN
HAUS8 HAVCR1 HBP1 HBS1L HCFC2 HCLS1 HDAC4 HDAC5 HDAC6 HDAC9 HDGF HDLBP HDX HEATR1 HEATR3 HEATR4 HEATR5B HEBP1 HECTD3 HECTD4 HEG1 HELQ HELZ HEMK1 HEMK2
HENMT1 HERC1 HERC3 HERC4 HERC5 HERPUD1 HES1 HEXA HEXD HEXIM1 HEXIM2 HGH1 HGS HHAT HHLA1 HIBCH HID1 HIF1A HIF1AN HINFP HIRA HIVEP1 HK2 HLA-DMA HLF
HM13 HMBOX1 HMCN1 HMGA2 HMGB1 HMGCR HMGN2 HMGXB3 HMGXB4 HMMR HMOX1 HNF4A HNRNPA0 HNRNPA1 HNRNPA2B1 HNRNPAB HNRNPC HNRNPD HNRNPDL HNRNPF HNRNPH1 HNRNPH2 HNRNPH3 HNRNPK HNRNPL
HNRNPM HNRNPU HNRNPUL1 HOMER1 HOXA4 HOXA9 HOXB13 HOXC13 HOXC8 HPCAL1 HPS1 HPS4 HPS5 HPSE HRAS HRH1 HS2ST1 HS6ST1 HSCB HSD17B14 HSD17B3 HSD17B4 HSDL1 HSF1 HSF2
HSP90AA1 HSP90AB1 HSPA12A HSPA14 HSPA1A HSPA1B HSPA1L HSPA8 HSPA9 HSPB1 HSPBAP1 HSPD1 HSPE1 HSPE1-MOB4 HSPG2 HSPH1 HTATIP2 HTATSF1 HTD2 HTRA2 HUS1 HYAL3 HYCC2 IARS1 IBA57
ICAM3 ICAM5 ICE1 ICE2 ID1 IER2 IER3 IER5 IFI30 IFI44L IFI6 IFIH1 IFNAR1 IFRD1 IFRD2 IFT122 IFT140 IFT172 IFT27 IFT38 IFT74 IFT88 IGDCC3 IGF1R IGF2R
IGKV6D-41 IGLV3-21 IGLV6-57 IGSF11 IGSF21 IKZF1 IKZF5 IL17RD IL18R1 IL18RAP IL1R1 IL1RN IL23A IL2RB IL36R IL36RN IL4I1 IL5 IL6 ILF2 ILF3 ILRUN IMMP2L IMMT IMP3
IMP4 IMPA2 IMPDH2 ING1 ING5 INIP INKA2 INO80B INO80B-WBP1 INO80C INPP1 INPP5A INPP5B INSR INTS1 INTS12 INTS13 INTS14 INTS15 INTS4 INTS5 INTS6 INTS7 INTS9 INVS
IP6K1 IPCEF1 IPMK IPO11 IPO13 IPO4 IPPK IQCB1 IQCE IQCH IQGAP2 IQSEC3 IRF2BP2 IRF2BPL IRGQ IRS4 ISCA1 ISCU ISG20 ISM2 ISOC2 IST1 ISY1 ITFG1 ITGA10
ITGA6 ITGA7 ITGAE ITGB1 ITGB1BP1 ITGB3 ITGB3BP ITGB4 ITGB5 ITK ITPA ITPKC ITPR1 ITSN1 ITSN2 IVNS1ABP IWS1 JAG1 JAKMIP1 JAM2 JARID2 JCAD JKAMP JMJD1C JMJD4
JOSD1 JOSD2 JPH2 JRK JUNB JUND KANSL1 KARS1 KAT5 KAT6A KATNB1 KATNIP KAZALD1 KBTBD2 KBTBD4 KBTBD6 KCMF1 KCNA3 KCNAB2 KCNC3 KCNH4 KCNH6 KCNJ16 KCNK1 KCNN4
KCNQ3 KCTD13 KCTD16 KCTD2 KCTD5 KCTD9 KDELR2 KDM1A KDM2A KDM2B KDM3A KDM3B KDM4B KDM4C KDM5A KDM5C KDM6B KDM8 KDR KGD4 KHDC4 KHDRBS1 KHDRBS2 KHDRBS3 KHK
KHSRP KIAA0513 KIAA0586 KIAA0930 KIAA1143 KIAA1191 KIAA1671 KIAA1755 KIAA2013 KICS2 KIF15 KIF17 KIF18A KIF1B KIF21A KIF22 KIF26A KIF26B KIF2A KIF2C KIF3A KIF6 KIFAP3 KIFBP KIFC1
KIFC2 KIFC3 KIN KITLG KLC1 KLC4 KLF10 KLF11 KLF13 KLF15 KLF16 KLF3 KLHDC10 KLHDC3 KLHL12 KLHL28 KLHL29 KLHL36 KLHL5 KLHL7 KLRC1 KLRG1 KLRK1 KMT2A KMT2D
KMT2E KNL1 KPNA2 KPNA3 KPNA4 KPNA6 KPNB1 KPTN KRR1 KRT14 KRT17 KRT18 KRT7 KRT79 KRT8 KRT80 KRTAP10-5 KRTAP10-9 KRTAP15-1 KRTAP19-6 KRTAP2-3 KRTAP2-4 KRTAP21-3 KRTAP5-9 KRTAP6-1
KRTAP6-3 KRTAP8-1 KRTAP9-6 KRTCAP2 KSR1 KTI12 KTN1 KXD1 L3HYPDH L3MBTL3 LACC1 LACTB2 LAMA1 LAMB2 LAMP1 LAMTOR1 LAMTOR3 LAMTOR4 LAMTOR5 LAP3 LAPTM4A LARP1 LARP4 LARP7 LBH
LCE1B LCN2 LCORL LCP2 LDAH LDHA LDHB LDLR LDLRAP1 LEF1 LEKR1 LEMD1 LEMD2 LEMD3 LENG8 LFNG LGALS3BP LGALS8 LGALSL LGI1 LHFPL3 LIAS LIAT1 LIFR LIG1
LIG3 LIG4 LIMCH1 LIMK2 LIN37 LIN52 LIN54 LINC03040 LINS1 LIPA LIPC LIPT1 LMAN1 LMAN1L LMBRD2 LMF2 LMLN LMNA LMO7 LMTK2 LNP1 LNPK LNX1 LNX2 LOC112694756
LONP1 LONRF2 LOX LPCAT3 LPIN1 LPIN2 LPXN LRCH4 LRFN2 LRFN4 LRIG1 LRIG2 LRIG3 LRP1 LRP2BP LRP3 LRP5L LRP6 LRPPRC LRRC1 LRRC14 LRRC23 LRRC27 LRRC3 LRRC37A3
LRRC37B LRRC40 LRRC42 LRRC46 LRRC49 LRRC52 LRRC56 LRRC57 LRRC58 LRRC71 LRRC74B LRRC8A LRRCC1 LRRN2 LRTOMT LRWD1 LSM1 LSM11 LSM14B LSM5 LSM7 LSS LST1 LTA4H LTAP1
LTBP1 LTC4S LTN1 LTO1 LTV1 LUM LY6K LYLDT1 LYPLA2 LYRM1 LYSMD1 LYSMD3 LYST LZIC LZTFL1 M6PR MACF1 MACROD1 MACROD2 MAD1L1 MAD2L2 MADD MAF1 MAFF MAFG
MAFK MAGED1 MAGED2 MAGEF1 MAGI1 MAGI3 MAGIX MAGOHB MAIP1 MAL2 MALSU1 MAN1B1 MAN2C1 MANBA MAP10 MAP1A MAP1LC3B MAP2K1 MAP2K5 MAP2K6 MAP2K7 MAP3K11 MAP3K12 MAP3K13 MAP3K14
MAP3K2 MAP3K6 MAP3K7CL MAP3K9 MAP4K1 MAP4K3 MAP4K4 MAP4K5 MAP7 MAPK1 MAPK10 MAPK12 MAPK1IP1L MAPK6 MAPK8 MAPK8IP3 MAPKAPK2 MAPKAPK3 MAPKAPK5 MAPT MARCHF10 MARCHF11 MARCHF6 MARCHF7 MARCHF8
MARF1 MARK2 MARS1 MARS2 MARVELD1 MAST4 MASTL MAT2A MAT2B MATCAP2 MATR3 MAX MAZ MBD1 MBD3 MBD5 MBD6 MBL2 MBTD1 MC1R MC2R MCAT MCC MCCC1 MCCC2
MCEE MCEMP1 MCFD2 MCM4 MCM5 MCM7 MCMBP MCOLN1 MCRIP1 MCTP2 MDC1 MDGA2 MDH1 MDH2 MDM4 MDN1 MEA1 MEAF6 MEAK7 MECP2 MED15 MED18 MED19 MED20 MED23
MED26 MED28 MED6 MED9 MEF2A MEF2B MEF2C MEGF6 MEIS1 MEIS3 MELTF MEMO1 MEPCE METAP1D METTL1 METTL13 METTL15 METTL17 METTL25 METTL2A MEX3B MEX3D MFAP3L MFN2 MFNG
MFSD1 MFSD2A MFSD8 MGA MGAT1 MGAT2 MGLL MIA3 MIB1 MICAL2 MICU1 MID1IP1 MIEN1 MIF4GD MIMS1 MINDY2 MINDY3 MIOS MIOX MIPEP MIR1915HG MIS18A MIS18BP1 MISO1 MITD1
MKKS MKNK1 MKRN1 MKRN2 MKRN3 MKS1 MLEC MLF2 MLH1 MLH3 MLLT10 MLLT6 MLST8 MMAB MMP10 MMP13 MMP16 MMP2 MMP3 MMRN2 MMS19 MNAT1 MNS1 MNT MOB3B
